Organism: Saccharomyces cerevisiae S288C
Source: Saccharomyces Genome Database phenotype annotations

Genes whose perturbation gives this phenotype (17):
- BAT1 (branched-chain-amino-acid transaminase BAT1): reduction of function, classical genetics PMID:32776205
- CDC48 (AAA family ATPase CDC48): conditional, classical genetics, 0.51-fold decrease in leucine relative to wt PMID:36761826
- CEM1 (fatty acid synthase CEM1): null, systematic mutation set PMID:27693354
- CRD1 (cardiolipin synthase): null, classical genetics, intracellular levels of leucine reduced by 83.33% relative to wt PMID:31672571
- GCV3 (glycine decarboxylase subunit H): null, systematic mutation set PMID:27693354
- HTD2 (hydroxyacyl-thioester dehydratase HTD2): null, systematic mutation set PMID:27693354
- LAT1 (dihydrolipoyllysine-residue acetyltransferase): null, systematic mutation set PMID:27693354
- LEU4 (2-isopropylmalate synthase LEU4): null, systematic mutation set PMID:27693354
- LIP2 (lipoyl(octanoyl) transferase LIP2): null, systematic mutation set PMID:27693354
- LPD1 (dihydrolipoyl dehydrogenase): null, systematic mutation set PMID:27693354
- MPC2 (mitochondrial pyruvate carrier): null, systematic mutation set PMID:27693354
- MRPL25 (mitochondrial 54S ribosomal protein mL59 MRPL25): null, systematic mutation set PMID:27693354
- MRPS5 (mitochondrial 37S ribosomal protein uS5m MRPS5): null, systematic mutation set PMID:27693354
- PDA1 (pyruvate dehydrogenase (acetyl-transferring) subunit E1 alpha): null, systematic mutation set PMID:27693354
- PDX1 (Pdx1p): null, systematic mutation set PMID:27693354
- QRI5 (mitochondrial 37S ribosomal protein mS38 QRI5): null, systematic mutation set PMID:27693354
- YPT7 (Rab family GTPase YPT7): null, systematic mutation set PMID:27693354

Phenotype: chemical compound accumulation: decreased (leucine)
Parent terms: is a chemical compound accumulation: decreased
